Organism: Homo sapiens
Source: Harmonizome dataset GeneRIF Biological Term Annotations
Set type: biological term
Association: gene-biological term associations from literature-supported statements describing functions of genes
Measurement: association by literature curation

Genes (14):
- CD209 (CD209 molecule)
- CD46 (CD46 molecule)
- CD84 (CD84 molecule)
- CD8A (CD8 subunit alpha)
- CREB1 (cAMP responsive element binding protein 1)
- FYN (FYN proto-oncogene, Src family tyrosine kinase)
- IFNG (interferon gamma)
- IL17A (interleukin 17A)
- MAPK14 (mitogen-activated protein kinase 14)
- NECTIN4 (nectin cell adhesion molecule 4)
- SH2D1A (SH2 domain containing 1A)
- SH2D1B (SH2 domain containing 1B)
- SLAMF1 (signaling lymphocytic activation molecule family member 1)
- TSC2 (TSC complex subunit 2)

Set: slam
